# dilated scala media

Organism: Mus musculus
Source: Mouse Genome Informatics, Mammalian Phenotype annotations of single-gene genotypes

stretched or widened aperture of the luminal space of the spirally arranged membranous tube suspended within the cochlea, lying between and separating the scala vestibuli and scala tympani

Genes whose perturbation gives this phenotype (4):
- Atp6v0a4 (ATPase, H+ transporting, lysosomal V0 subunit A4): Atp6v0a4<tm1.1Fekf>/Atp6v0a4<tm1.1Fekf> PMID:22872862
- Atp6v1b1 (ATPase, H+ transporting, lysosomal V1 subunit B1): Atp6v1b1<vtx>/Atp6v1b1<vtx> PMID:28934385
- Fgf3 (fibroblast growth factor 3): Fgf3<tm1Mrc>/Fgf3<tm1Mrc> PMID:17855431; Fgf3<tm1.1Sms>/Fgf3<tm1.1Sms> PMID:17855431
- Slc26a4 (solute carrier family 26, member 4): Slc26a4<tm1Egr>/Slc26a4<tm1Egr> PMID:11152663; Slc26a4<tm1Egr>/Slc26a4<tm1Egr> PMID:15320950; Slc26a4<tm1.1Dontu>/Slc26a4<tm1.1Dontu> PMID:21811566; 1 more

Identifier: MP:0008309
Synonyms: cochlear duct dilation; dilated cochlear duct; dilated cochlear ducts; scala media dilation
Parent terms: is a abnormal scala media morphology
